# positive regulation of relaxation of cardiac muscle

Organism: Rattus norvegicus
Source: Gene Ontology annotations
Aspect: biological process
Evidence codes: IDA direct assay; ISO sequence orthology

Any process that activates or increases the frequency, rate or extent of relaxation of cardiac muscle.

Genes annotated directly (2):
- Chga (chromogranin A): involved in, IDA PMID:22459152
- Hrc (histidine rich calcium binding protein): involved in, ISO

Identifier: GO:1901899
Synonyms: up regulation of relaxation of cardiac muscle; up-regulation of relaxation of cardiac muscle; upregulation of relaxation of cardiac muscle
Parent terms: is a positive regulation of relaxation of muscle; is a regulation of relaxation of cardiac muscle
Regulates: positively regulates relaxation of cardiac muscle
